microRNA set: UCUCUAA
Species: Mus musculus
Database: miEAA, miRBase Seed family mature

microRNAs (1):
mmu-miR-3108-5p
